apical protein localization
Homo sapiens, Harmonizome dataset GO Biological Process Annotations 2023

Any process in which a protein is transported to, or maintained in, apical regions of the cell. (Gene Ontology, GO_0045176)

Link: http://amigo.geneontology.org/amigo/term/GO_0045176
Set type: biological process
Association: gene-biological process associations from curated gene annotations
Measurement: association by literature curation

Genes (10):
- ACTB (actin beta)
- VANGL2 (VANGL planar cell polarity protein 2)
- CELSR1 (cadherin EGF LAG seven-pass G-type receptor 1)
- SHROOM2 (shroom family member 2)
- INSC (INSC spindle orientation adaptor protein)
- GOPC (golgi associated PDZ and coiled-coil motif containing)
- MAL (mal, T cell differentiation protein (MAL blood group))
- JAM3 (junctional adhesion molecule 3)
- ATP8B1 (ATPase phospholipid transporting 8B1)
- SHROOM3 (shroom family member 3)
